Meckel syndrome
Caenorhabditis elegans, Alliance of Genome Resources disease annotations

A ciliopathy that is characterized by renal cystic dysplasia, occipital encephalocele, polydactyly (post axial), hepatic developmental defects, and pulmonary hypoplasia.

Identifier: DOID:0050778
Synonyms: Meckel Gruber syndrome; MKS
Parent terms: is a ciliopathy
Child terms with annotated genes: Meckel syndrome 9 (1); Meckel syndrome 10 (1); Meckel syndrome 11 (1); Meckel syndrome 1 (1); Meckel syndrome 2 (1); Meckel syndrome 3 (1); Meckel syndrome 5 (1); Meckel syndrome 6 (1); Meckel syndrome 14 (1); Meckel syndrome 13 (1)
Evidence codes: IEA electronic annotation; IMP mutant phenotype

Associated genes (8):
- mks-5 (Protein fantom): implicated via orthology, IEA based on Rpgrip1l (Mmu)
- tmem-231 (Transmembrane protein 231): implicated, IMP PMID:25869670
- mks-1 (MecKel-Gruber Syndrome (MKS) homolog): implicated via orthology, IEA based on Mks1 (Mmu) | implicated, IMP PMID:20150540
- mks-3 (Meckelin): implicated, IMP (tm2547) PMID:20150540; IMP PMID:20150540 | implicated via orthology, IEA based on Tmem67 (Mmu)
- nphp-4 (uncharacterized protein): implicated, IMP PMID:20150540
- txdc-15 (Thioredoxin domain-containing protein): implicated via orthology, IEA based on Txndc15 (Mmu)
- mksr-1 (B9 domain-containing protein 1): implicated via orthology, IEA based on B9d1 (Mmu)
- mks-6 (C2 domain-containing protein): implicated via orthology, IEA based on Cc2d2a (Mmu)

Further genes annotated to more specific terms (3):
- mks-2 (MecKel-Gruber Syndrome (MKS) homolog)
- tmem-107 (Transmembrane protein 107)
- mksr-2 (B9 domain-containing protein 2)
